Selenium metabolism/Selenoproteins
Mus musculus, miEAA, miRPathDB WikiPathways mature

microRNAs (2):
- mmu-miR-3618-3p
- mmu-miR-471-3p
